EIF2AK2
Homo sapiens, miEAA, NPInter mature

microRNAs (2):
hsa-miR-15b-5p, hsa-miR-877-3p
